# altered tumor susceptibility

Organism: Mus musculus (genes given as human orthologs)
Source: Harmonizome dataset MPO Gene-Phenotype Associations
Set type: phenotype
Association: gene-phenotype associations from phenotyping studies of knockout mice
Measurement: association by various assays depending on phenotype

greater than or less than the average number of tumors, usually a specific type, arising in a given organism when compared to controls (Mammalian Phenotype Ontology, MP_0002166)

Genes (457):
A4GNT, ABCB4, ACADVL, ACOX1, ACP3, ACTB, ACVR1, ADAM15, AFP, AGTR2, AHR, AHRR, AIP, AIRE, ALOX15, AMBN, AMHR2, ANXA7, APC, APEX1, AR, ARID4A, ARL6IP5, ASIP, ASXL1,
ATAD5, ATG4C, ATM, ATP11C, ATP2A2, ATP2C1, ATR, AURKA, AURKB, B3GNT6, BAD, BCL2, BECN1, BHLHA15, BHMT, BIN3, BLM, BLNK, BMF, BRAF, BRCA1, BRCA2, BTG3, BUB1, BUB1B,
BUB3, CABLES1, CACFD1, CAT, CAV1, CBX7, CCL13, CCNDBP1, CCNG1, CD151, CD226, CD34, CD47, CDC20, CDC25A, CDK11A, CDK5RAP2, CDKN1A, CDKN1B, CDKN2A, CDKN2B, CDKN2C, CDX2, CEACAM1, CEBPA,
CEBPB, CERS2, CHD2, CHEK2, CHFR, CHORDC1, CHUK, COP1, COPS6, CREBBP, CTNNB1, CTSG, CUL9, CXCR3, CXCR6, CYGB, CYLD, CYP1A2, CYP1B1, CYP2E1, CYTIP, DCC, DCLRE1A, DDB2, DEK,
DGKD, DKC1, DMTF1, DNA2, DNAI7, DND1, DNMT1, DOK1, DOK2, DOK3, DPH1, DRD2, E2F1, EAF2, EEF1E1, EGR1, EIF2S2, ENTPD5, EPHA2, EPHX1, EPM2A, ERCC2, ERCC6, ERCC8, ERRFI1,
ESAM, ESPL1, ESR2, ETV6, EXO1, EXT1, F3, FAH, FANCD2, FANCM, FAS, FASLG, FBXO4, FEN1, FGF22, FHIT, FLCN, FLI1, FLT3, FOLR1, FOXM1, FOXN1, FOXO3, FPR2, FSHR,
FZR1, GADD45A, GAST, GLIPR1, GNAI2, GNMT, GON4L, GPRC5A, GPX7, GRM1, GSTP1, GTF2IRD1, H2AX, HACE1, HCK, HCST, HELQ, HIC1, HINT1, HIPK1, HIVEP3, HMGA1, HMGN1, HPRT1, HR,
HRAS, HTATIP2, IER3, IFNAR1, IFNAR2, IFNG, IFNGR1, IGHM, IKZF1, IKZF3, IL10, IL12A, IL12B, IL12RB2, IL1R1, IL22, IL22RA2, IL23A, IL6, IL6R, IL6ST, ING1, ING2, INHA, INPP5D,
IP6K2, IQGAP2, IRF1, IRF4, IRF8, ITGB1, JAK2, KIT, KITLG, KLF10, KMT2A, KRAS, KRT10, KRT14, KRT9, LATS1, LIG1, LIG4, LMO7, LRIG2, LTBP4, LYST, LZTS1, MAD1L1, MAD2L1,
MAP3K6, MAP3K8, MAPK8, MAPKAPK5, MC4R, MCM2, MCM4, MCM8, MCM9, MDM2, MEN1, MET, MGAT3, MGAT5, MGMT, MIF, MIR122, MLH1, MMP1, MMP11, MMP19, MMP7, MMP8, MMP9, MOS,
MPG, MSH2, MSH3, MSH6, MSMB, MTF1, MTSS1, MTUS1, MUC2, MUS81, MXI1, MYC, MYD88, MYH14, MZF1, NBN, NCOA3, NCOA5, NDRG1, NEIL1, NEU3, NF1, NF2, NFE2, NFE2L2,
NIT1, NKX2-8, NKX3-1, NLRP12, NLRP6, NME1, NOS2, NOTCH1, NQO1, NQO2, NR0B1, NR1H4, NUAK2, NUDT1, OGG1, PAQR3, PAX6, PCSK6, PCYT1B, PDCD4, PER2, PGR, PIK3CA, PINX1, PKD1,
PLA2G4A, PLCD1, PLCE1, PLCL1, PLK1, PLK3, PML, PMS2, POLD1, POLE, POLG, POLH, POMC, PPARD, PPARG, PPARGC1A, PPP2R1A, PRDM2, PRDX1, PRF1, PRKAR1A, PRKCA, PRKCH, PRKDC, PRL,
PRLR, PSMB8, PSMB9, PSME1, PSME2, PTCH1, PTEN, PTGER1, PTGER2, PTGER4, PTGS2, PTP4A3, PTPRJ, PTPRT, PVR, RAD50, RAE1, RALGAPA2, RALGDS, RASAL2, RASSF1, RASSF5, RB1, RBBP8, RC3H1,
RECQL4, RET, RGPD1, RHOB, RIGI, RINT1, RNF8, ROBO1, RPA1, RUNX1, S100A4, SAMD9L, SAV1, SCRIB, SELL, SF1, SFN, SGO1, SIPA1, SIRT2, SKI, SKIL, SLC29A3, SLC7A11, SMAD3,
SMAD4, SMAD9, SMAP1, SMARCA4, SMARCB1, SMG1, SMURF2, SOAT1, SOCS1, SOD2, SPART, SPI1, SPN, SPP1, SPRY2, SPTBN1, SRPX, SSBP2, STAG1, STAT6, STK11, STK3, STK4, SUV39H1, SUV39H2,
TCF3, TCF7, TERC, TERT, TES, TET2, TFF1, TGFB1, TGFBI, TGFBR2, THBS2, THRB, TIAM1, TLR2, TLR3, TLR4, TMPRSS11D, TNF, TNFRSF13B, TNFRSF1A, TNFRSF1B, TNFSF10, TNK1, TNXB, TOM1L2,
TP53, TP53BP1, TP53BP2, TP53INP1, TP63, TP73, TPX2, TREM1, TREX2, TRIM24, TRIM27, TRIM62, TRPV1, TSC1, TSC2, TSPAN33, TTC7A, TUSC2, TXNIP, UACA, UIMC1, UNG, USP44, VHL, WIF1,
WRN, WWOX, XPA, XPC, XRCC6, ZEB1, ZFHX3

Link: http://www.informatics.jax.org/searches/Phat.cgi?id=MP:0002166
